Cell type: Myofibroblast, Colon
Species: Mus musculus
Database: CellMarker 2.0
Cell Ontology: CL:0000186
Papers: MAP3K2-regulated intestinal stromal cells define a distinct stem cell niche. Nature 2021 (PMID 33658717)
Tissue: Colon
Condition: normal

Marker genes (1):
- Actg2 (actin, gamma 2, smooth muscle, enteric): experiment (PMID 33658717)
